Compound: OXYTOCIN
Organism: Homo sapiens
Source: DSigDB
Evidence: approved drug, PubChem bioassay activity

Targets (4):
- AVPR1A (arginine vasopressin receptor 1A): Ki 0.12 uM
- AVPR1B (arginine vasopressin receptor 1B): EC50 0.0245 uM
- AVPR2 (arginine vasopressin receptor 2): Ki 3.5 uM
- OXTR (oxytocin receptor): Ki 0.0008 uM; IC50 0.0027 uM; EC50 0.0108 uM
